# Aromatase deficiency

Organism: Homo sapiens
Source: DisGeNET, all sources
Class: Disease or Syndrome

Score 0.3 or more (1):
CYP19A1

Score below 0.1, mostly text-mined (5):
- BRD2 (bromodomain containing 2)
- CYP2B6 (cytochrome P450 family 2 subfamily B member 6)
- ESR1 (estrogen receptor 1)
- MAP3K1 (mitogen-activated protein kinase kinase kinase 1)
- SHOX (SHOX homeobox)

UMLS: C1960539
